GO term: learning or memory
Species: Danio rerio
Database: Gene Ontology annotations
Description: The acquisition and processing of information and/or the storage and retrieval of this information over time.
Identifier: GO:0007611
Parent terms: is a behavior; is a cognition
Child terms with annotated genes: learning (14); memory (5)
Aspect: biological process
Evidence codes: IEA electronic annotation; IMP mutant phenotype

Genes annotated directly (2):
- fcsk (fucose kinase): acts upstream of or within, IMP PMID:40049660
- prkchb (protein kinase C, eta, b): involved in, IEA

Further genes annotated to more specific terms (17):
zdhhc17, kif2a, nf1b, cpeb3, kat2a, adgrl3.1, nrxn3b, nrxn1a, cacna2d3, shank2b, rgs14a, pappaa, npas4a, pcxa, shank3b, nrxn3a, nrxn1b
